Organism: Mus musculus
Source: Enrichr library MGI Mammalian Phenotype Level 4 2024
Set type: genes associated with a phenotype
Resource: http://www.informatics.jax.org/

Genes (11):
Bmp4, Chd7, Eya1, Hmx3, Igf1r, Tbx1, Lrig3, Pou3f4, Slc25a13, Tbx10, Zeb1

Gene set: Abnormal Lateral Semicircular Canal Morphology MP:0000037
